GO term: protein quality control for misfolded or incompletely synthesized proteins
Species: Dictyostelium discoideum
Database: Gene Ontology annotations
Description: The chemical reactions and pathways resulting in the breakdown of misfolded or attenuated proteins.
Identifier: GO:0006515
Synonyms: degradation of misfolded or incompletely synthesized proteins; misfolded or incompletely synthesized protein breakdown; misfolded or incompletely synthesized protein catabolic process; misfolded or incompletely synthesized protein catabolism; misfolded or incompletely synthesized protein degradation; protein quality control (PQC)
Parent terms: is a protein catabolic process
Child terms with annotated genes: nuclear protein quality control by the ubiquitin-proteasome system (1); cytoplasm protein quality control (1)
Aspect: biological process
Evidence codes: IBA biological aspect of ancestor; IEA electronic annotation

Genes annotated directly (2):
- DDB_G0277307 (peptidase S16, Lon protease family protein): involved in, IEA; IBA
- DDB_G0278063 (peptidase S16, Lon protease family protein): involved in, IEA; IBA

Genes annotated directly: involved in, IBA (5):
DDB_G0267492 DDB_G0272911 DDB_G0272933 DDB_G0289335 DDB_G0293388

Further genes annotated to more specific terms (2):
DDB_G0277787 DDB_G0283893
